microRNA set: cardiac cell fate determination (GO:0060913)
Species: Homo sapiens
Database: miEAA, GO Annotations indirect mature

microRNAs (25):
hsa-miR-5010-3p hsa-miR-4482-3p hsa-miR-4691-5p hsa-miR-7159-3p hsa-miR-561-3p hsa-miR-671-5p hsa-miR-3118 hsa-miR-151a-5p hsa-miR-335-5p hsa-miR-134-5p hsa-miR-6792-3p hsa-miR-128-3p hsa-miR-6828-5p hsa-miR-1287-5p hsa-miR-200b-5p hsa-miR-6079 hsa-miR-200a-5p hsa-miR-6820-3p hsa-miR-2113 hsa-miR-3164 hsa-miR-6808-3p hsa-miR-3135b hsa-let-7d-5p hsa-miR-5695 hsa-miR-758-3p
